Tead1 (TEA domain family member 1)
Mus musculus, ChIP-Atlas target genes

Method: ChIP-seq peaks within 1 kb of the transcription start site, averaged over public experiments; at most 1,000 genes are listed

Genes ranked by mean peak score (1000):
Lats2, Amotl2, Trip6, Eapp, Tead4, Mrpl22, Raf1, Man2b2, Poldip3, Phf7, Bap1, Arhgef17, Gtf3c6, Ptpn14, Ska2, Prr11, Echdc3, Txnrd1, Sertad2, Creb3l2, Alyref2, Ifrd1, Grn, Vgll4, Irf2bp2,
Tmem128, Strn3, Ciao3, Pcyt1a, Wwc2, Rdm1, Ier3, Tnfaip6, Rin1, Wdr90, Tead1, Dnajb5, Fam107b, Gpx8, Pelo, Pinx1, Rad18, Msto1, Gpn3, Fam216a, Tmed1, Faap24, Nr4a1, Slc12a5, Dmap1,
Htra2, Khdrbs1, Nckap5, Rchy1, Cacul1, Fscn1, Prss57, Pkp4, Dusp3, Mnt, Mrps15, Lmod1, Ppfibp1, Lhx4, Arf2, Lmo7, Snap47, Jmjd4, Mettl21a, Myh9, Large1, Xpo5, Polh, Natd1, Man1b1,
Prkci, Ascc2, Cdip1, Ddx50, Flot1, Fbxo8, Cep44, Ccn2, Erbb2, Cpeb1, Arhgap29, Agl, Rwdd1, Klf7, H4c14, Irf2bpl, Ccdc148, Gas2l1, Thbs1, Tti2, Supt4a, Plekhg2, Kctd11, Zfp933, Rnf181,
Siva1, Elp6, Upf3a, Gpx1, Fhip1b, H2ac19, H2ac18, Ogn, Crocc, Inf2, Ercc4, Zbtb26, Rabgap1, Pltp, Cdk7, Mphosph9, Mtrfr, Phlda3, Alg6, Myl12b, Plekhf1, Vkorc1, Zfp317, Ppp1r10, Mrps18b,
Rnf13, Psmd3, Ubc, Phykpl, Cipc, Atf3, Nudcd3, Cald1, Lamb2, Acp2, Hoxa1, Zcchc3, 6820408C15Rik, Actb, Polr1has, Polr1h, Prrc2a, B230219D22Rik, Adamtsl4, Ablim1, Prkx, Mcm7, Ap4m1, Plekhg1, Atg10,
H3f3b, Sars2, Mrps12, Cherp, Mnat1, Hspb2, Cryab, Dcaf12, Eno1, Mtap, Gls, Gadd45g, Ccn1, Kdm5a, Pigu, Nfkbiz, Tor1aip2, Psmc5, Ftsj3, Rcan1, Tmco4, Setd3, Ccnk, Zfp322a, Gnai3,
Atf4, Eml1, Synj2, Atad2, Chd1, Icam4, Otud1, Parva, Erich1, Acta2, Id3, Galk1, Pomk, Zfp579, Srsf7, H3c15, H3c14, Bst2, Nr4a3, Trp53, Fancc, Myl12a, Atp6v0c, Arhgap23, P3h1,
AU022252, Actg1, Smarca2, Cnnm2, Prickle1, Cdk12, Notch2, Msrb3, Zbtb47, Pcnt, Gm4925, Arl1, H4c3, Ctps1, Slc12a4, Tmem259, Avpi1, H4f16, Mapk6, Fbln7, Or4d11, Mrpl17, Appbp2, Dusp5, Esrp2,
Zfp623, Nuak2, Scg2, Cic, Cirbp, Vcl, Tyw5, Maip1, Zfp748, Erc2, Lrrc15, Nrf1, 2900026A02Rik, Akr1e1, Myo9b, Haus8, Nbn, Timm10, Ppp1r13l, Polr1g, Smad4, Mt2, Maml1, Pgm1, Ip6k2,
Gpat3, Bnip3l, Mageb3, Ctdspl2, Pcolce, Itgb1, Uvrag, Sardh, Zc3hav1l, Wtip, Rsf1, Isy1, Aamdc, Zfat, Mrpl45, Rnf187, Cdk5rap2, Cgrrf1, Dhx36, Rpl3, Syde1, C1ra, Rhob, Gmfb, Clu,
Runx1, Slirp, Nrp, Alkbh1, Tnrc6c, Mat2a, Itprip, Itsn1, Cryzl1, Mtrr, Fastkd3, Ifit2, Col1a1, Lbh, Ctdsp2, Riok2, Actn4, Spty2d1, Gale, Yap1, Tagln2, Calhm5, Csf1, Mrtfb, Picalm,
Pik3r2, Rai14, Pfkfb3, S100a3, Zc3h6, Rps26, Frat2, Wbp11, BC049715, Ppp6c, Dab2, Synj1, Cse1l, Bri3, Bcl10, Tpm1, Zkscan5, Serpinh1, Fbxo48, Vamp8, Napb, Adipor1, Tagln, Sf3b2, Cercam,
H1f2, Tpp2, Rbm12, Cpne1, Tmsb10, Ddit4, Syde2, Spink10, Fbxo38, Ski, Nabp1, Myl6, Zfp40, Ccnd3, Nufip2, H3c13, H2bc18, Zgrf1, Ptbp1, Larp7, Tex14, Fn1, Plscr2, Hdac7, Arpc5l,
Rplp1, Cltb, Nacc2, Timp3, Cdc34, Zrsr2, Ttc16, Ptrh1, Plekhh3, Hnrnpc, Tnfaip8, Ppp2cb, Spag9, Pvr, Sec62, Tada3, Arpc4, Fubp1, Dnajb4, S100a6, Spc25, Casq1, H2-T13, Cyb5r1, Arb2a,
Tpm4, Gm13285, Zfp212, Eef1a1, Hspb1, Srsf5, Kmt2e, Ist1, Ddx5, Cep95, S100a11, Sel1l, Ets1, Sphk2, Rpl18, Znfx1, Clcn3, Rraga, Zbtb37, Thnsl1, Enkur, Gle1, H6pd, Faf1, Psmd8,
Sspn, Gemin2, Cep350, Mfsd11, Sf3b6, Gm13275, Vamp9, Ercc3, Mrpl30, Mitd1, Rpl17, Vps36, Vim, Tuba1b, Prkag3, Bet1, Ptprf, Ushbp1, Babam1, Nop58, Nfyc, Tnc, Emp1, Tspan4, Matn3,
Rock2, Vegfa, Scg5, Ddr1, Flna, Rad23a, Yif1b, Top3b, Rpl10a, Rhobtb3, Pdzd8, Rps3, 9430015G10Rik, Yif1a, Shc1, Map3k7cl, Rps2, U2surp, Ric1, H4c18, Srsf2, Nbeal1, Ankrd1, Pdk4, Calr,
Inpp5k, Rspry1, Psme3ip1, Psmb5, Adck1, Rras, Commd1, Ubr2, Slc39a10, Dmd, Ammecr1l, Ahnak, Ywhag, Med1, Miga2, H4c4, Dnaja1, Ppat, Paics, Cbx5, Cast, Pik3ca, St7, Zrsr2-ps1, Zfp595,
Arf1, Rps20, Riox1, Tbc1d10b, Mylpf, Obi1, Fus, Junb, H2bc6, Gpn2, Csnk1g2, Cdc42ep5, Dlc1, Zswim4, Serpine1, Rsph3b, Fbln5, Rad50, Lmnb2, Gne, Cdc42ep1, Kptn, H4c9, Rtn4, Znrf3,
Cdan1, Thg1l, Zscan26, Meak7, Six5, Ttc9c, Pcif1, Hnrnpul2, Ldha, Znhit1, Plod3, Zranb3, R3hdm1, Gga1, Vgll3, Dtnbp1, Fkbp3, Pdcd6, Eef1g, H2ac21, H2ac20, Bcdin3d, Rpl24, Tsc22d1, Ccdc43,
H1f4, Noc4l, Ddx51, Ccdc25, Rab27b, Dhx35, Rpusd1, Chtf18, Oxr1, Akr1b1, Cited2, Errfi1, Tomm6, Rsrc2, Kntc1, Ctdp1, Yeats4, Egr1, Traf7, Slc20a1, Ska3, Mrpl57, Cox5a, Pfn1, Ehbp1,
Klf2, Pafah2, Cnksr1, Sp2, Mapkapk5, Gorasp2, Nol7, Prdx1, Armc8, Gcnt2, Btf3l4, Nherf2, Nabp2, Epc1, Got1, Mknk2, Scaf1, Lipt1, Stam, Mier1, Ppp2r1a, Dtd1, Mon1b, Zmynd8, Cdca4,
Mmaa, Upp2, Acvr1, Txndc12, Rps12, Plscr3, Rbms1, Chrnb1, Fam53b, Ost4, Ndufs2, H4c8, Clptm1l, Klhl21, Cfap36, Ncoa4, Mpv17, Zfp697, Nedd8, Gmpr2, Abcb7, Ahcyl2, Flnc, Bid, Id1,
Arhgap12, Pex2, Tnfrsf12a, Ing1, Snrpd2, Qpctl, Mapkapk2, Nr1d1, Tmcc3, Tax1bp3, Grcc10, Emc6, Ier2, Sgms1, Rpl23, Rarg, Mustn1, Zc3hc1, H3c6, Senp3, Pi15, Ap4s1, Eif2s1, Atp6v1d, Tmsb4x,
H2bc21, Dusp1, Ppp1r7, Ppp1r15b, Pask, Calm1, Pld2, Eps8, Arhgap18, Ctbs, Lnx1, Ino80c, Slc3a2, Hspa5, Depp1, Ift52, Prorp, Ddx59, Dstyk, Tmbim1, Alad, Ppa2, Nfkb2, H4c17, Ube2c,
Mad2l1, Rpl9, Lias, Osmr, Wdr47, Eprs1, Wrap53, Hmga1b, Hmga1, Sec24c, Zfp672, Mrpl23, Scx, Dync1i2, Brpf1, Zfp94, Micu1, Fbxl3, Plaa, Tmem250, Cep112, Osbp, Oxnad1, Dph3, Zfp696,
Tank, Plk2, Actn1, Sertad4, Itga5, Ttc41, Rasgrp3, Cpd, Prkaa2, Zwilch, Rpl4, Tmem245, Hsp90ab1, Tbc1d7, Polr1f, Tango2, Pigm, Tjp2, Pibf1, Dis3, Ccdc102a, Igf1, Sp1, Trim28, Qtrt2,
Ccdc191, Slc25a25, Ankrd11, Cdc42, Ndufa12, Ldb1, Rps9, Hbegf, Trmo, Hsp90b1, Fmn1, Dcaf15, Rpl32, Ttc33, Appl1, Ppia, Rplp0, Polr2a, Mvd, Pabpc1, Ogfr, Lactb2, Cap1, Arnt, Ier5,
Dennd1b, Rack1, Mesd, Myo10, Cstf3, Rpl5, Ppp1r14b, Ddx17, Rab10, Lrrc10b, Ghdc, Spink13, Cavin1, Rpl11, Napepld, Rita1, Ddx54, Senp5, Dynlt2a2, Dynlt2a3, Samhd1, Hdac11, Polq, Cops8, Zfp688,
Ldlr, Tyw3, Cryz, Eif4a1, 1810009A15Rik, Rps19, Il1r1, Cwc22, Actr3, Gpd1l, Zyx, Copz1, Oxa1l, Palm3, Rpl22l1, Rpl12, Lrsam1, Zcchc9, Gm5617, BC003965, Tmem106b, Rpl27, Gtf2h3, Eif2b1, Resf1,
Rab34, Prps1, Cx3cl1, Lox, Rnf39, Mgat5, Fam50b, Klhl31, Echdc1, Ip6k1, Irs1, Azin1, Psat1, Lrch1, Syne3, Crtap, Scara5, Chchd1, Pole4, Unc50, Csrnp1, Coa5, Gpn1, Rsrp1, Pacsin2,
Heatr3, Wdr53, Fbxo45, Dse, Tm9sf2, Zfp719, Bod1l, Zfp189, Mrpl50, Dapk3, Cdkn2d, Bcar3, Hnrnpab, Rps6, Fbrs, Arhgap24, Stat3, Dusp6, Srxn1, Rab11b, Akap7, Apc, Rassf7, Cacnb2, Spry1,
Cdadc1, Mettl16, Ccnt1, Sparc, Glt8d2, Amdhd2, Coq10b, Zfand6, Rrm2, Luc7l, Kxd1, Stxbp4, Cox11, Tbxa2r, Slc39a13, Ptgs2, Rps10, Rassf1, Tsacc, Cct3, Nup107, Zfp91, Lpxn, Atrn, Klhdc7a,
Igfbp7, Rangap1, Psap, Tpt1, Syvn1, Rab11a, Tars1, Ermardl2, Eif1, Pttg1ip, Chordc1, Ttc39b, Pld1, Setd5, Sipa1l3, Prmt5, Magoh, Il6st, Naca, Asic3, Rplp2, Myo7a, Myo1h, Stip1, Frg2f1,
Foxj3, Tmem223, Nsmce1, Dad1, Abhd4, Rgs9, Bkgd, Spg11, Id4, Ddit3, Palld, Wwtr1, Hnrnpa1, Ndufa3, Dtnb, Serpinb6b, Atl3, Ncald, Bzw1, Rpl23a, Slc10a7, Rbmxl1, Tuba1c, Aph1a, Tnrc6a,
Rabep2, Rdh13, Gjb4, Etl4, Elovl5, Ajuba, Pan2, Btg1, Usp20, BC005624, Zfp949, Rpl10, Sgk1, 4933405O20Rik, Eif3c, Phaf1, Rrp9, Parp3, Etfa, Nup133, Taf1d, Dzip3, Cbr3, Pstpip2, Rubcn,
Fgd4, Chmp4b, Kpna4, Abl1, Epha2, Il15ra, Ttc23, Bet1l, Rps6ka5, Pdlim5, Tmem138, Cyb561a3, Taok2, Klf6, Araf, Kmt5a, Lrtm2, Fubp3, Krtap1-5, Abtb1, Ptpn11, Atp10d, Bptf, Ftl1, Rps23,
Fbn1, Cp, Hmgcs1, Adnp2, Topors, Tzmp1, Taf13, Ppan, Cox14, Ppp6r2, Ndufaf7, Mtf2, Cebpz, Tmem87a, Ganc, Ifi47, Rps6ka4, Pdcl3, Vps28, Fn3krp, Hmox1, Ing4, Loxl1, Slc11a2, Sbf2,
Lgals1, Acot2, Zmynd12, Ppcs, Phldb1, Phlda1, Rnf14, Cetn4, Bbs12, Clasp1, Mcpt8, Ctnnb1, Rps8, Dbnl, Clec2d, Tcte3, Gadd45b, Cideb, Fam98a, Ctu1, Cd82, Faim, Maff, H1f3, Ctsd
